Organism: Candida albicans SC5314
Source: Candida Genome Database phenotype annotations

Genes whose perturbation gives this phenotype (1):
- VCX1 (Vcx1p): null, homozygous diploid, classical genetics, mutant retains excess calcium in the cytoplasm rather than the vacuole PMID:33924126

Phenotype: chemical compound accumulation: abnormal (calcium ion)
Parent terms: is a chemical compound accumulation: abnormal
